Organism: Homo sapiens
Source: Harmonizome
Chemical-gene interactions curated from literature

SLC22A6 (9-((2-phosphonylmethoxy)ethyl)guanine; A phosphoethanolamine that has formula C8H12N5O5P. (Chemical Entities of Biological Interest Ontology, CHEBI_7880))
NAT2 (DNA-(2-amino-3-methylimidazo(4,5-f)quinoline) adduct)
PCK1 (3-mercaptopicolinic acid)
SLC6A3 (alpha-benzyl-N-methylphenethylamine)
IFNG, IL12B, ITGAM, ITGB2, PTGS2, TNF (Aminosalicylic Acids)
AKR1C2, AKR1C3, AKR1C4, POMC (20-alpha-Dihydroprogesterone)
ESR1 (dimethyl-4-toluidine)
CA1, CA2, CA4, CA5A, CA9, STS (sulfamic acid; The simplest of the sulfamic acids consisting of a single sulfur atom covalently bound by single bonds to hydroxy and amino groups and by double bonds to two oxygen atoms. (Chemical Entities of Biological Interest Ontology, CHEBI_9330))
ALDH2 (S-methyl-N-butylthiocarbamate sulfoxide)
GAL, GALR2 ((9H-fluoren-9-yl)methyl(1-((6-(tert-butoxycarbonyl)amino-1-((4-methyl-2-oxo-1,2-dihydroquinolin-7-yl)amino)-1-oxohexan-2-yl)amino)-3-cyclohexyl-1-oxopropan-2-yl)carbamate)
TRPM4, TRPM5 (dioctanoyl-phosphatidylinositol 4,5-bisphosphate)
GPX1 (4(G)-alpha-glucopyranosyl-rutin)
SLCO1B1, SLCO1B3 ((5-(3-(4-(2-bromo-5-fluorophenoxy)piperidin-1-yl)isoxazol-5-yl)-2H-tetrazol-2-yl)acetic acid)
GRM1 ((R)-N-cycloheptyl-6-((((tetrahydro-2-furyl)methyl)amino)methyl)thieno(2,3-d)pyrimidin-4-ylamine)
CYP2B6, CYP2J2, CYP3A4 (4-hydroxy-2-nonenoic acid)
CYP3A4, VDR (1 alpha-hydroxyergocalciferol)
GABBR1, GABBR2 (2,6-di-tert-butyl-4-(3-hydroxy-2,2-dimethylpropyl)phenol)
SLC23A1, SLC23A2 (6-deoxy-6-bromoascorbic acid)
CYP2D6, CYP3A4, UGT2B4, UGT2B7 (hyodeoxycholic acid; A member of the class of 5beta-cholanic acids that is (5beta)-cholan-24-oic acid substituted by alpha-hydroxy groups at positions 3 and 6. (Chemical Entities of Biological Interest Ontology, CHEBI_52023))
HTR1A (1-((4-fluorobenzoylamino)ethyl)-4-(7-methoxy-1-naphthyl)piperazine hydrochloride)
CRP, RXRA (docosapentaenoic acid; Any straight-chain, C22 fatty acid having five C=C double bonds. (Chemical Entities of Biological Interest Ontology, CHEBI_61204))
DNMT1, MGMT, MPG (dimethyl sulfate; The dimethyl ester of sulfuric acid. (Chemical Entities of Biological Interest Ontology, CHEBI_59050))
CNR1, CNR2, IL4, TRPV1, VCAM1 (ricinoleic acid; A straight-chain, 18:1, long-chain fatty acid having a cis- double bond at position 9 and an R-oriented hydroxy group at position 12. (Chemical Entities of Biological Interest Ontology, CHEBI_28592))
HSD17B1 (3-acetyl-7-methoxycoumarin)
BGLAP, IL6 (gamma-oryzanol)
IL4 (dinitrophenyl-human serum albumin conjugate)
CAT (punicic acid; A 9,11,13-octadecatrienoic acid having its double bonds in cis, trans and cis configurations, respectively. It has been isolated from pomegranate (Punica granatum). (Chemical Entities of Biological Interest Ontology, CHEBI_8638))
CRHR1 (phenylalanyl corticotropin-releasing factor (12-41))
ESR1 (4-tert-butylcyclohexanol)
CAT, CRAT (2-methyl-3-(4-(3-pyridinylmethyl)phenyl)-2-propenoic acid)

Collection: CTD Gene-Chemical Interactions
